Organism: Mus musculus
Source: Gene Ontology annotations
Aspect: molecular function
Further genes annotated only to more specific terms: 488
Evidence codes: IEA electronic annotation; ISO sequence orthology

Genes annotated directly (1):
- Ggt1 (gamma-glutamyltransferase 1): enables, ISO; IEA

GO term: aminoacyltransferase activity
Catalysis of the transfer of an amino-acyl group from one compound (donor) to another (acceptor).
Identifier: GO:0016755
Synonyms: transferase activity, transferring amino-acyl groups
Parent terms: is a acyltransferase activity
Child terms with annotated genes: peptidyltransferase activity (2); protein-glutamine gamma-glutamyltransferase activity (9); arginyl-tRNA--protein transferase activity (1); glutaminyl-peptide cyclotransferase activity (2); ubiquitin-like protein transferase activity (475)
